GeneRIF Biological Term Annotations
Organism: Homo sapiens
Source: Harmonizome
Statements describing functions of genes distilled from biomedical publications

marvel: CMTM5, MARVELD2, MARVELD3, OCLN
capan1: BRCA2, CA4, RAD51
catechin: APOB, EFNA1
cgmppkgroscalmodulincamkii: CAMK2B, PRKG1
vilip: HPCAL1, VSNL1
vasohibin: DLL4, HIF1A, VASH1, VASH2, VEGFA
autophosphorylated: CHEK2, IGF1R, PRKDC
atad3b: ATAD3A, ATAD3B
  ATPase family, AAA domain containing 3B. ATAD3A (MIM 612316) and ATAD3B are mitochondrial membrane proteins that contribute to the stabilization of large mitochondrial DNA (mtDNA)-protein complexes called nucleoids (He et al., 2007 [PubMed 17210950]).[supplied by OMIM, Sep 2008] (NCBI Entrez Gene Database, 83858)
lin54: CDK1, LIN54
  lin-54 DREAM MuvB core complex component. LIN54 is a component of the LIN, or DREAM, complex, an essential regulator of cell cycle genes (Schmit et al., 2009 [PubMed 19725879]).[supplied by OMIM, Dec 2010] (NCBI Entrez Gene Database, 132660)
vash1: SVBP, SIRT1, SOD2, VASH1, VASH2
  vasohibin 1.  (NCBI Entrez Gene Database, 22846)
hutu: CP, CPP
ndufb10: NDUFB10, SRC
  NADH dehydrogenase (ubiquinone) 1 beta subcomplex, 10, 22kDa.  (NCBI Entrez Gene Database, 4716)
hgc27: APAF1, CASP3, EEF2K
silymarin: NOS2, PTGS2
cox19: ATP7A, COX19, SCO1
  COX19 cytochrome c oxidase assembly factor. COX19 encodes a cytochrome c oxidase (COX)-assembly protein. The S. cerevisiae Cox19 protein may play a role in metal transport to the mitochondrial intermembrane space and assembly of complex IV of the mitochondrial respiratory chain (Sacconi et al., 2005 [PubMed 16212937]).[supplied by OMIM, Mar 2008] (NCBI Entrez Gene Database, 90639)
reticulocalbin: CALU, GSTP1, RCN1, THBS1
ankrd28: ANKRD28, DOCK1
  ankyrin repeat domain 28.  (NCBI Entrez Gene Database, 23243)
bengal: PDHX, RELN
triterpenoid: ITGA2, ITGAV, JAK1, STAT3, TERT, TP53
uncapping: ACTR2, ACTR3, CARMIL1
tm6sf2: NCAN, TM6SF2
miltefosine: AKT1, MAPK8
  A phospholipid that is the hexadecyl monoester of phosphocholine. (Chemical Entities of Biological Interest Ontology, CHEBI_75283)
torsin: COPS4, TOR1A
lin7a: LIN7A, MPP7
  lin-7 homolog A (C. elegans).  (NCBI Entrez Gene Database, 8825)
rspo2: RSPO2, RSPO3
  R-spondin 2. R-spondins (RSPOs), such as RSPO2, are secreted proteins that regulate beta-catenin (CTNNB1; MIM 116806) signaling (Kim et al., 2006 [PubMed 16357527]).[supplied by OMIM, Mar 2008] (NCBI Entrez Gene Database, 340419)
tal2: EGF, SPI1, TAL2
  T-cell acute lymphocytic leukemia 2. This intronless gene encodes a helix-loop-helix protein. Translocations between this gene on chromosome 9 and the T-cell receptor beta-chain locus on chromosome 7 have been associated with activation of the T-cell acute lymphocytic leukemia 2 gene and T-cell acute lymphoblastic leukemia. [provided by RefSeq, Mar 2009] (NCBI Entrez Gene Database, 6887)
opiorphin: OPRPN, SMR3A
thoc7: THOC5, THOC7
  THO complex 7.  (NCBI Entrez Gene Database, 80145)
misaligned: CENPE, CLASP1, CLASP2, CLTA, MAD2L2
hmg20b: BRCA2, HMG20B
  high mobility group 20B.  (NCBI Entrez Gene Database, 10362)
